microRNA set: synaptic vesicle recycling via endosome (GO:0036466)
Species: Mus musculus
Database: miEAA, GO Annotations indirect mature

microRNAs (3):
mmu-miR-15a-5p, mmu-miR-17-5p, mmu-miR-26a-5p
